# carbohydrate kinase activity

Organism: Homo sapiens
Source: Harmonizome dataset GO Molecular Function Annotations 2023
Set type: molecular function
Association: gene-molecular function associations from curated gene annotations
Measurement: association by literature curation

Catalysis of the transfer of a phosphate group, usually from ATP, to a carbohydrate substrate molecule. (Gene Ontology, GO_0019200)

Genes (12):
HK1, GNE, GALK2, HK3, GALK1, XYLB, NAGK, KHK, HK2, RBKS, POMK, FGGY

Link: http://amigo.geneontology.org/amigo/term/GO:0019200
